# SUMO is conjugated to E1 (UBA2:SAE1)

Organism: Rattus norvegicus
Source: Reactome, Enrichment Map gene sets
Note: members projected from human orthologs

Genes (3):
- Sumo1 (small ubiquitin-like modifier 1)
- Uba2 (ubiquitin-like modifier activating enzyme 2)
- Sae1 (SUMO1 activating enzyme subunit 1)

Identifier: 10186237
